congenital dyserythropoietic anemia type IIIa
Mus musculus, Alliance of Genome Resources disease annotations

A congenital dyserythropoietic anemia characterized by nonprogressive mild to moderate hemolytic anemia, macrocytosis in the peripheral blood, intravascular hemolysis, and giant multinucleated erythroblasts in the bone marrow and that has material basis in heterozygous mutation in the KIF23 gene on chromosome 15q23.

Identifier: DOID:0111399
Synonyms: anaemia with multinucleated erythroblasts; anemia with multinucleated erythroblasts; CDAN3A; CDA type 3A; hereditary benign erythroreticulosis
Parent terms: is a autosomal dominant disease; is a congenital dyserythropoietic anemia
Evidence codes: IEA electronic annotation; TAS traceable author statement

Associated genes (1):
- Kif23 (kinesin family member 23): implicated via orthology, IEA based on KIF23 (Hsa)

Shown not to apply (1):
- Kif23 : not implicated, TAS (Kif23<tm1.1Igo>) PMID:32818800
